Organism: Homo sapiens
Source: ChEA3 tissue library, liver
Content: genes co-expressed with the factor in samples of this tissue

Co-expressed genes (300):
TICRR, EXO1, ERCC6L, LMNB1, CDC25A, AUNIP, NDC1, CIT, RAD51, MSH2, ORC1, DTL, STIL, NCAPD2, RAD18, HASPIN, CDT1, KIF24, SERBP1, BRCA1, TPX2, RFWD3, TTK, WDHD1, GINS3,
CDC6, EZH2, PRR11, MCM2, NPM1, GMPS, CENPF, POLQ, ARHGAP11A, RAD54L, CHEK1, KIF23, CDC25C, SKA3, KIF2C, CLSPN, DNA2, KIF4A, POLA1, NCAPH, UTP14A, MYBL2, NUP205, PSMC3IP, RACGAP1,
LIN9, FANCI, ANAPC1, SF3B3, ZWINT, MND1, MCM3, CDC45, KIF20B, KIF14, CDC7, STRBP, CKAP5, CHAF1A, HELLS, KIF11, TTF2, BRIP1, RBL1, UHRF1, CIP2A, MCM10, CDCA2, KIF18A, RP11-564D11.3,
MCM7, MTFR2, C5orf34, MCM4, MCM8, NONO, BLM, XRCC2, KNTC1, XPO1, TSR1, SMC2, GTSE1, NUP93, RAD51AP1, NUCLEOLIN, CHAF1B, TRAIP, NCAPG2, SHCBP1, SUPT16H, NEK2, FEN1, RTKN2, GART,
ESCO2, RRM1, BUB1B, INCENP, TOP2A, CDK1, TOPBP1, CLHC1, FANCA, DHX8, CSE1L, CCDC77, MGA, RPL12, TRIP13, FANCB, KIF20A, SUV39H2, ASPM, GAS2L3, CENPO, AURKA, DDIAS, GINS2, PLK4,
ZWILCH, FOXL2NB, BRCA2, HEATR1, UGGT1, SRSF1, FANCG, SMC4, RFC3, DEPDC1, DBF4B, RFC4, YBX1, COL6A4P1, HMMR, DHX9, RFC5, UBE3D, PRC1, CKAP2L, HNRNPA1, CCT5, CCT3, FOXM1, FBXO45,
GINS4, CDCA4, GINS1, PARPBP, CENPI, CENPA, SACK1D, DNMT1, HNRNPR, TROAP, NUSAP1, RAN, SSRP1, FUBP1, PPM1G, NEIL3, CEP72, VMA21, GEMIN5, PMS2, NUP160, HROB, MCM6, ECT2, TFAM,
CENPK, EME1, FANCD2, LRP8, EFTUD2, KNSTRN, PDCL, RPL6, BUB1, POP1, HJURP, MKI67, NDC80, WDR76, EPRS1, SPDL1, SET, RAD54B, PPAT, POLA2, NUP153, CEP128, PM20D2, DDX21, INTS2,
FBXO5, PRKDC, HAUS6, ANP32E, RP11-381E24.1, MAGEB10, ERI1, DEK, MMS22L, NASP, PABPC1P11, ICE1, RRM2, ZNF8-ERVK3-1, LARS1, CCDC138, CCNB1, TMPO, CEP295, CCT6A, MELK, SENP1, ANKRD18B, TARS1, NUP107,
BIRC5, PHF6, KIFC1, DLX1, HNRNPU, EXOSC2, RPSA, SASS6, EIF4B, NCAPD3, DCLRE1B, TCOF1, KIF15, RRP1B, RPLP0, KIF18B, G3BP1, RAD21, LRPPRC, DLGAP5, ZNF90P1, TEX10, E2F3, BAZ1B, SUZ12,
SART3, TTF1, NUP188, TEDC2, CCNB2, CDCA5, NCBP1, U2SURP, POLE2, NUF2, PFAS, CCNF, DBF4, FIGNL1, MRPL30, KNL1, NSD2, CCT4, GTF2E1, LARP1, CDCA8, POLR1A, BRIX1, HDGF, NOLC1,
MASTL, SNRNP200, MTA2, USP1, PRPF40A, DSCC1, DDX18, ALYREF, GBX2, RIF1, CEP85, NCAPG, BORA, RUMY4, PPP1CC, DIAPH3, TCERG1, ANAPC7, NUDT21, EEF1G, RANBP2, E2F7, THOC2, TGS1, IPO7

Transcription factor: ZNF695 (zinc finger protein 695)
